DNA methylation involved in gamete generation (GO:0043046)
Mus musculus, miEAA, GO Annotations indirect mature

microRNAs (40):
mmu-miR-466b-3p, mmu-miR-590-3p, mmu-miR-759, mmu-miR-29a-3p, mmu-miR-7078-3p, mmu-miR-467g, mmu-miR-1192, mmu-miR-129-5p, mmu-miR-466d-3p, mmu-miR-495-3p, mmu-miR-466e-3p, mmu-miR-5108, mmu-miR-466l-3p, mmu-miR-29b-3p, mmu-miR-802-5p, mmu-miR-654-5p, mmu-miR-362-3p, mmu-miR-3074-1-3p, mmu-miR-466a-3p, mmu-miR-194-5p, mmu-miR-466i-3p, mmu-miR-361-5p, mmu-miR-466f-3p, mmu-miR-669c-3p, mmu-miR-466c-3p,
mmu-miR-370-3p, mmu-miR-7b-5p, mmu-miR-143-3p, mmu-miR-17-5p, mmu-miR-532-5p, mmu-miR-466o-3p, mmu-miR-466p-3p, mmu-miR-329-3p, mmu-miR-1b-5p, mmu-miR-467f, mmu-miR-541-5p, mmu-miR-297b-3p, mmu-miR-466q, mmu-miR-466m-3p, mmu-miR-511-5p
